# MATK (megakaryocyte-associated tyrosine kinase)

Organism: Homo sapiens
Source: KEA3, ARCHS4.coexp library
Content: genes co-expressed with the kinase across public RNA-seq samples

Co-expressed genes (300):
WAS, LST1, CYP3A43, GMFG, KLRC1, CCDC88B, TBXAS1, NCKAP5L, STK10, NELFE, SIPA1, NCF2, HLA-A, TEP1, ADAM8, PARL, CCDC102A, TOMM20P2, RAD9A, LAT2, CORO1A, RSRP1, NGRN, DNAJC1, IL2RB,
CD7, PTPRCAP, PLAC8, FAM110A, UNC13D, ITGB2, CIAO3, RPL29P23, PPP1R18, BTN3A1, KIAA2013, IGSF6, UXT, THEMIS2, WDR62, IKBKB, SPI1, LIMD2, CEBPB, IL10RA, TNFRSF1B, C5AR1, RPS28P7, APOBR, GVINP1,
LCP2, TCIRG1, LTBR, CDY20P, HSH2D, FCRL6, PSMC3IP, NICN1, CRYL1, S100A4, MYO1F, TSEN15, RPL13, PHF11, FERMT3, CTSZ, SH3BP1, RASL10B, CST7, INPP5D, TM4SF19, RPP14, GPR108, EYS, BCL7A,
ITGAM, ABHD17A, SIGLEC7, SEMA4C, MYO9B, ARHGAP4, PARVG, B4GALT6, FUT2BP, DOP1B, CYTH4, RAC2, HSPB9, ARHGAP45, ZGPAT, ZNF90, SASH3, TINF2, PLCB2, KCNAB2, CD4, TGFB1, MMP9, TSR2, RGS19,
RAB7B, SYT15, CORO7, RPS6KA1, PUS1, TRPV2, ITGAL, PPM1M, RIN3, WDR55, CCDC74BP1, PTPN6, VAV1, KLF2, EMP3, LYL1, MTCO3P18, CD247, DHX16, GALNT10, GZMH, MORN1, SIN3B, ARHGAP30, AKNA,
PPP1R14B, TMEM266, GNAI2, ACTR2, TMC6, CD37, OSCAR, LILRB4, ZAP70, TZMP1, DNM2, LGALS9, FOXD2, S1PR4, PNKP, HLA-E, SLC15A3, RPL13AP3, PIK3R5, MAN2B1, SH3BGRL3, TBC1D10C, MFNG, TYROBP, SEMA4D,
MMP23B, NUBP1, RNF166, NDUFC2-KCTD14, NKG7, ANKRD13D, WIPF1, DPP7, CCDC88C, ARRB2, KIR2DL1, FAM78A, TBL3, SDHAF3, HCLS1, ADCY7, FCGRT, RHOG, LBR, CFAP74, EMILIN2, FAM217B, RASGRP2, STAT5A, ZNF524,
COX5B, FGR, SIRPA, RASSF5, NCF4, CD300A, PRDM1, FER1L4, CD68, ARHGDIB, CD53, PGM5, FAR2P1, MED15, ARHGEF1, IL12RB1, HK3, CLPP, ZNF384, CAMK1, RPL23AP43, TPRA1, SLC25A42, PRF1, AIF1,
FAM117A, OR1AB1P, RPL38, FBXL15, VPS28, IRF5, CAPG, AKR7A2, KIAA0930, PSTPIP1, ADGRE5, ZNG1F, TXNRD2, ARHGAP9, RPL37P2, IFI30, CHIC2, DOK2, LRFN3, SP2, DGKZ, MYO1G, GM2A, SACK1F, RNF7,
MTND4P30, UBE2Q2P2, RBBP9, GATD1, RPL15P3, HCST, MGAT4A, MTND4P35, PILRA, CYBA, TP53AIP1, ARHGAP25, RPL23AP95, LCP1, PIK3CD, UPF1, RRN3P1, FMNL1, LSM8, KIR2DL3, RPL23AP74, HLA-B, ACP5, TSPAN32, FCGR3A,
ICAM3, TOP1, SHC1, TIPE3, PPP1R37, GPSM3, SPN, EFHD2, STX16, HLA-C, SLC43A2, LSP1, ZNF724, ACAP1, SUN3, LAPTM5, RPL37AP1, CD2BP2, GMIP, IMMP1L, DOC2A, BOLA2, SLC12A6, TMC8, ITPRID1,
GZMM, MRPS17P1, FGFBP2, TYMP, ELL, TVP23A, NUP210, NOTCH4, UBE2D2, TOMM6, CELP, CD84, CTSW, MAP2K5, CCR1, RCSD1, ITGAX, RASAL3, FCMR, PLEKHO2, NRROS, GRK6, DNPH1, CILK1, GRK2
